Organism: Homo sapiens
Source: Harmonizome dataset PFOCR Pathway Figure Associations 2023
Set type: pathway

Genes (42):
- APP (amyloid beta precursor protein)
- BACE2 (beta-secretase 2)
- CCKBR (cholecystokinin B receptor)
- CDC42EP4 (CDC42 effector protein 4)
- CHRM3 (cholinergic receptor muscarinic 3)
- DRD2 (dopamine receptor D2)
- EFNA1 (ephrin A1)
- FMO2 (flavin containing dimethylaniline monoxygenase 2)
- FOS (Fos proto-oncogene, AP-1 transcription factor subunit)
- FYN (FYN proto-oncogene, Src family tyrosine kinase)
- GPR3 (G protein-coupled receptor 3)
- GPX5 (glutathione peroxidase 5)
- GPX7 (glutathione peroxidase 7)
- GSTK1 (glutathione S-transferase kappa 1)
- H4C16 (H4 histone 16)
- HTR2A (5-hydroxytryptamine receptor 2A)
- LIMK1 (LIM domain kinase 1)
- MAG (myelin associated glycoprotein)
- MAK (male germ cell associated kinase)
- MGMT (O-6-methylguanine-DNA methyltransferase)
- MME (membrane metalloendopeptidase)
- NEFH (neurofilament heavy chain)
- PCDH7 (protocadherin 7)
- PCSK1 (proprotein convertase subtilisin/kexin type 1)
- PDE1B (phosphodiesterase 1B)
- PTP4A2 (protein tyrosine phosphatase 4A2)
- PTPN5 (protein tyrosine phosphatase non-receptor type 5)
- RAB15 (RAB15, member RAS oncogene family)
- RPL21 (ribosomal protein L21)
- S100A2 (S100 calcium binding protein A2)
- SLIT2 (slit guidance ligand 2)
- SMARCA4 (SWI/SNF related BAF chromatin remodeling complex subunit ATPase 4)
- SPP1 (secreted phosphoprotein 1)
- SPRY4 (sprouty RTK signaling antagonist 4)
- SST (somatostatin)
- STK32C (serine/threonine kinase 32C)
- TAC1 (tachykinin precursor 1)
- TACSTD2 (tumor associated calcium signal transducer 2)
- THOP1 (thimet oligopeptidase 1)
- TNF (tumor necrosis factor)
- UCHL1 (ubiquitin C-terminal hydrolase L1)
- USP24 (ubiquitin specific peptidase 24)

Gene list: PMC2987484__F1
Pathway analysis on differentially expressed genes (Pathway Figure Optical Character Recognition, )
Study: PMC2987484
Link: https://pfocr.wikipathways.org/figures/PMC2987484__F1.html
